Organism: Mus musculus
Source: Gene Ontology annotations
Aspect: biological process
Evidence codes: IDA direct assay; IEA electronic annotation; IMP mutant phenotype; ISO sequence orthology; ISS sequence or structural similarity

Genes annotated directly (6):
- Fcer1a (Fc receptor, IgE, high affinity I, alpha polypeptide): acts upstream of or within, IDA (positively regulates granulocyte macrophage colony-stimulating factor production) PMID:9000133
- Ighe (Immunoglobulin heavy constant epsilon): acts upstream of or within, IDA (positively regulates granulocyte macrophage colony-stimulating factor production) PMID:9000133
- Card9 (caspase recruitment domain family, member 9): involved in, ISS; IEA; ISO
- Camp (cathelicidin antimicrobial peptide): involved in, ISO; IEA
- Syk (spleen tyrosine kinase): acts upstream of or within, IMP (positively regulates granulocyte macrophage colony-stimulating factor production) PMID:9000133
- Isl1 (ISL1 transcription factor, LIM/homeodomain): involved in, IDA PMID:22727192

Genes annotated directly: involved in, IEA; ISO (7):
- Il12b (interleukin 12b)
- Il17d (interleukin 17D)
- Il23a (interleukin 23, alpha subunit p19)
- Il18 (interleukin 18)
- Il1b (interleukin 1 beta)
- Tlr9 (toll-like receptor 9)
- Rigi (RNA sensor RIG-I)

GO term: positive regulation of granulocyte macrophage colony-stimulating factor production
Any process that activates or increases the frequency, rate, or extent of granulocyte macrophage colony-stimulating factor production.
Identifier: GO:0032725
Synonyms: positive regulation of GM-CSF production; positive regulation of granulocyte macrophage colony stimulating factor production; up regulation of granulocyte macrophage colony-stimulating factor production; up-regulation of granulocyte macrophage colony-stimulating factor production; upregulation of granulocyte macrophage colony-stimulating factor production
Parent terms: is a positive regulation of cytokine production; is a regulation of granulocyte macrophage colony-stimulating factor production; is a positive regulation of protein metabolic process
Regulates: positively regulates granulocyte macrophage colony-stimulating factor production
